Organism: Homo sapiens
Source: Harmonizome dataset DISEASES Text-mining Gene-Disease Association Evidence Scores 2025
Set type: disease
Association: gene-disease associations from automated text-mining of biomedical literature
Measurement: association by text-mining

Genes (299):
NF2 LZTR1 SMARCB1 NF1 RDX MSN TBL1XR1 EZR LATS1 SMARCE1 EPB41 TRAF7 SAV1 TCHP H3C12 H3-3B H3-4 H3-5 H3C13 WWC1 SMARCA4 LATS2 CDKN2A AMOT CTXN3
SMARCC1 SMARCA2 DCAF1 MOB1A MSI1 GFER SOX10 EPB41L3 TEAD1 AKT1 CHD3 RBBP4 H2AC20 H2AC18 YAP1 BAP1 TP53 POLR2A H2AZ1 STK3 CUL3 PRKAR1A SUFU WWTR1 MTOR
STK4 COQ6 MYB PIK3CA EGFR SMARCC2 SUZ12 STK24 MED28 EZH2 ARID1B ABI3 ARID1A KLF4 CCNB1IP1 MOB1B SPRED1 SRCAP MED18 BANF1 RASA1 PTEN LARP1 CTNNB1 MYC
KIT H2BC21 PIK3CG PIK3CB PIK3CD ZNF346 HGS SEPTIN3 PBRM1 SSX2 VGLL4 CD34 SMARCA1 CDH1 DNAJC22 CCND1 CD44 SH3PXD2A CABIN1 ARID2 TAOK1 SHH ADGRL1 SRC SCHIP1
TEAD2 TERT IQCJ-SCHIP1 MAP2K1 NRG1 LGALS4 MDM2 MORC2 SOS1 PHF10 CDC42 PTPN11 TEAD4 NFIC BRAF ERBB2 EGF ERBB3 RING1 PXN SGSM1 CDKN2B GLYATL1 CCN2 TAAR9
LRRC70 RASSF1 AGO4 MRAS SCRIB CDH17 TAF13 HDAC9 ZNF629 ZNF501 ZNF44 ZNF763 ZNF436 NRAS ZNF569 MEN1 PTK2 HRAS CCN1 ADGRL2 TSC2 AMOTL2 ACTL6A ATRX HFM1
EZH1 TLN2 SPTBN1 CDK4 TAOK2 PDGFRB DPF2 CIAO3 RIT1 BMI1 GLI1 AEBP2 ERBB4 BDP1 COMMD3-BMI1 KRAS NFYB BRD7 TLN1 STAT3 EWSR1 SMO DCLK3 PTCH1 RASA2
PRKACA CRB1 YEATS4 PRKACB GFAP PRKACG SCARF2 BRCA1 PATJ TGFB1 MORC1 NGF MET TP73 PDGFRA H4C7 HNMT CAMTA1 EZHIP DICER1 FRMD1 TADA2B RHOA H3C6 KDR
H3C3 S100B SOS2 GAPDH MAPK3 SHOC2 H4C6 SOX2 JUN AURKA GNAQ DGCR8 RASSF5 HOXA6 SMARCA5 NOTCH2 MAMLD1 AKAP19 DNAH8 MAPK8IP3 AGO1 CRYBB2 PIK3C3 DIAPH1 BICRA
AJUBA AP1B1 NDRG2 ALPK2 PMP22 MYCN SIRAL1 EED RAF1 CALB2 RRAS PGR HDAC1 PAK1 TRIOBP RNMT EIF3C AMOTL1 RASSF3 MAP4K4 DNMT1 ASRGL1 EPB41L4B PPP1R12A CDKN2C
ACTB DPF3 RB1 MAP2K2 DDB1 SETD2 ARHGAP17 HDAC2 FRMD6 CDH2 KDM6A CD274 KAT2B PXDNL PRH1 NPIPB11 PXDN PWWP2B WASL NEFH STK38 WNK2 PEBP1 BIRC5 SDHD
SRRT IL6 CKMT1A NGFR CDKN3 FGF2 BTRC ALK MYPN FLT1 GLI2 BRD9 MITF CDK6 VGLL1 CRY2 SMIM20 BRD4 NCOR1 GRB2 GJE1 CRB2 TAF1 VGLL3

Set: Schwannomatosis
